Organism: Homo sapiens
Source: HGNC gene groups

Members (850):
AATF ABCA6 ABCC10 ABCF1 ABHD16A ABLIM2 ABR ACAP3 ACBD6 ACMSD ACSS3 ADAMTSL1 ADAMTSL4 ADCY6 ADCY7 ADGRB2 AEBP1 AEN AFTPH AGFG1 AGPAT1 AGPAT5 AIP AK1 AKAP13
AKT2 ALDH2 ALDH4A1 AMBRA1 AMH AMOT AMOTL2 ANAPC1 ANK1 ANK2 ANKH ANKRD28 ANKRD30B ANKRD54 ANP32A ANTXR1 AOPEP AP1B1 AP1S1 AP2A1 AP3S2 APBB3 APOLD1 ARB2A ARF1
ARFGAP1 ARHGAP10 ARHGAP24 ARHGAP6 ARHGEF11 ARHGEF2 ARID4B ARL10 ARL15 ARL2 ARMC9 ARNT2 ARPP21 ARRB1 ASB2 ASH1L ASTN1 ATAD2 ATF2 ATF5 ATG2A ATG4D ATP10A ATP11C ATP2B2
ATP5MK ATP6V0A1 ATXN10 B3GNT2 B9D1 BAALC BABAM2 BBC3 BCAS1 BCL3 BCL7C BECN1 BID BIRC6 BIRC7 BMP2K BOP1 BTG4 C3orf52 C4orf50 CACHD1 CACNG8 CADM2 CALCR CALR
CAMK1D CAMSAP3 CAMTA2 CAPN15 CASC3 CBX5 CCAR1 CCDC186 CCDC40 CCDC92B CCNF CCNYL1 CCPG1 CD22 CD58 CDC16 CDC20B CDC37 CDC5L CDC73 CDH13 CDH23 CDK4 CELSR3 CERS6
CFAP44 CHCHD3 CHD2 CHLSN CHM CHPF2 CHRDL2 CHRM2 CHST11 CIT CKAP5 CKS1B CKS2 CLCN5 CLDN11 CLMB CLU CLUH CLYBL CMIP CNNM4 COL17A1 COL18A1 COL27A1 COL3A1
COL4A2 COL5A2 COL7A1 COLQ COMT COPG1 COPZ1 COPZ2 COX7C COXFA4L3 CPE CPNE4 CPSF1 CREB3 CRYGN CRYL1 CTBP2 CTDSP1 CTDSP2 CTDSPL CTIF CTNNA3 CTPS2 CUL2 CUL4A
CUX2 CYLD CYP19A1 CYRIB DALRD3 DAPK3 DBNL DCAF6 DCC DDIT3 DDR1 DDX5 DDX52 DDX54 DENND1A DENND4A DGAT1 DGCR8 DGKZ DHRS3 DHX30 DICER1 DIP2C DIS3L2 DKC1
DLG1 DMD DMXL1 DNAJC5 DNM2 DNM3 DNMT3A DOCK10 DOCK2 DOCK3 DOCK5 DPCD DPH6 DPY19L1 DRD2 DSCAM DTL DVL1 DYM DYRK1B EBF3 EBNA1BP2 ECHS1 EDA EED
EEF1G EGFL6 EGFL7 EHHADH EIF3C EIF4A2 EIF4G3 EIF4H ELMO1 ELOVL1 EML2 ENDOV ENO1 EPCAM EPHB2 ERBB2 ERBB4 ERC2 ERI1 ESRP2 EVL EXOC4 EXOC7 EXOSC4 EYA2
EZH1 F13A1 FADS1 FAM114A1 FAM120B FAM184A FAM50A FAM78B FAM89A FARP1 FARP2 FASTKD2 FAT2 FBRSL1 FBXL18 FBXL7 FBXW7 FGF13 FGF14 FHIT FKBP1A FKBP5 FLVCR2 FMO3 FOCAD
FOXP1 FOXP2 FOXP4 FSTL1 FSTL4 FUBP3 FUT8 FXYD3 FZD8 GAB1 GABRA3 GABRE GALNT1 GALNT10 GALNT17 GALNT7 GAN GATAD2A GCH1 GCN1 GDF15 GDF5 GFI1B GIPR GNAI2
GNAI3 GNAO1 GOLGA8A GOLGA8B GOSR2 GPC1 GPC5 GPR108 GPR75-ASB3 GRID1 GRK5 GRM8 GTF2F1 GTF3C5 GULP1 HAUS4 HBS1L HDAC4 HEATR6 HECTD4 HECW1 HGS HLA-B HMGA1 HNF4A
HNRNPA3 HNRNPK HOXB3 HOXC5 HOXD1 HOXD4 HPS1 HPSE2 HS3ST3A1 HS3ST4 HS6ST3 HSF2BP HSP90B1 HTR2C HUWE1 IARS1 IGF1R IGF2 IGF2BP2 IGSF10 IHH IK IKBKE IL18RAP IL1RAPL1
IMMT INTS11 IPO9 IRAK3 IRF8 ISOC1 ITCH ITGAL JAG1 JAG2 JMJD1C KALRN KANSL2 KAT2B KCNIP4 KCNK1 KCNT2 KCTD1 KDM1A KDM2B KDM5C KHSRP KIAA0930 KIAA1217 KIF18B
KIF1B KIFC3 KIRREL3 KLB KLF7 KLHL25 KLHL3 KRIT1 KRT15 L2HGDH L3MBTL4 LAMA5 LAMB3 LAPTM5 LARGE1 LARP1 LASP1 LCN6 LDLR LDLRAD3 LDLRAD4 LEMD1 LFNG LIFR LIMA1
LIN7A LINGO2 LMBRD2 LMNB2 LMTK1 LONRF1 LPCAT1 LPIN1 LPP LRMDA LRP1 LRRC26 LRRC69 LRWD1 LSP1 LYRM4 LYST MAD1L1 MALL MAP2K4 MAP7D2 MAPK10 MAPK8IP3 MARF1 MARS1
MAST1 MCAM MCM7 MCU MEAF6 MED13L MED24 MED25 MEGF6 MEGF8 MEIS2 MEST METAP1 MGA MGAT4B MGAT5 MGRN1 MIB1 MICAL2 MICAL3 MIIP MINPP1 MISP3 MLLT3 MLLT6
MLPH MPP7 MRC1 MRE11 MS4A4E MTMR3 MTRNR2L8 MTUS1 MUC5B MXD4 MYH6 MYH7 MYH7B MYH9 MYLIP MYO1E MYO5B MYO5C MYOM2 MZT2A NAA25 NAALADL2 NADSYN1 NALF1 NAV1
NAV2 NDE1 NDRG2 NDUFAF6 NDUFS8 NEFL NELFA NELFE NETO1 NEURL1B NFATC2 NFATC2IP NFE2L2 NFYC NGFR NHERF1 NHS NHSL1 NMNAT1 NOL6 NOP56 NOS1AP NOTCH1 NOTCH3 NPC2
NR2F2 NRBP2 NRDC NRXN1 NSMF NSRP1 NTMT2 NUMA1 NUP210L NVL NXF1 OBSL1 ODF2L OPLAH OSBP OSBP2 P4HA2 PABPC1 PACSIN3 PADI3 PANK1 PANK2 PANK3 PATJ PAX5
PC PCBD2 PCDH15 PCED1B PCNX3 PDCD4 PDE2A PDE4D PDHX PDIA5 PER1 PFDN6 PFKFB3 PFKFB4 PFKM PHC2 PHF2 PHLDB1 PIAS3 PIEZO1 PIEZO2 PIGL PIGT PIM3 PINK1
PINX1 PISD PITPNC1 PITPNM2 PKD1 PLCD3 PLCG1 PLCL2 PLD3 PLEC PLEKHA1 PLEKHJ1 PLPP1 PMP22 PNKD POFUT1 POLG POLM POLR1F POLR2F POLR3F POR POU2F2 PPARGC1B PPFIA1
PPP2R1A PPP3CA PPP6R1 PRDM16 PRIM2 PRKCA PRKCB PRKD2 PRKG1 PRMT1 PRRC2A PSME2 PTBP1 PTK2 PTK2B PTMA PTOV1 PTPN3 PTPRJ PTPRN PTPRN2 PURB PYCR2 PYROXD2 QARS1
R3HDM1 RAB11FIP4 RAB3GAP2 RAB40B RABL6 RAD21 RADX RALGAPB RALY RANGAP1 RAPGEF2 RAPGEFL1 RASSF3 RBBP8 RBFOX1 RBM47 RBMS1 RBPMS2 RCL1 REXO1 RGS19 RGS22 RGS6 RIC8A RIPK4
RIPOR3 RNF130 RNF170 RNF216 RNF220 RNF5 RNPEP ROPN1L RPL10A RPL28 RPL8 RPS19 RPS6KA1 RPS6KA2 RPS6KA4 RTCA RTN1 RTN4R RUBCN RUNX3 RUVBL2 RXRA RYR2 SACK1H SBNO1
SCARA3 SCARA5 SCD5 SCHIP1 SCP2 SCRIB SCUBE2 SDCCAG8 SEC24B SEMA3B SEMA3F SEMA4G SEMA5A SEMA7A SEPTIN6 SFRP1 SGCZ SGIP1 SH2B2 SH3BGR SH3TC2 SHANK2 SHMT1 SHOC2 SHROOM3
SIDT1 SIPA1 SKA2 SKAP1 SLA SLC12A3 SLC12A7 SLC12A8 SLC16A3 SLC25A13 SLC25A15 SLC25A17 SLC25A21 SLC26A6 SLC35B2 SLC35F3 SLC35F5 SLC39A1 SLC6A16 SLC7A5 SLIT2 SLIT3 SMC1A SMC4 SNAPC5
SNCB SND1 SNX8 SON SORCS2 SOX6 SP4 SPACA6 SPAG16 SPATA13 SPINK8 SPTB SPTBN5 SREBF1 SREBF2 SRSF2 SSH1 ST3GAL3 ST6GALNAC5 ST7 ST8SIA4 STIM1 STIMATE STMN1 STRN3
STS STXBP5L SUPT3H SVIL SYNGAP1 SYT1 SYT12 SYVN1 SZT2 TANC1 TANGO2 TAOK1 TARS2 TATDN1 TBC1D17 TBC1D2 TCEANC2 TCIRG1 TECR TECTB TEDC2 TENM3 TENM4 TESK1 TIGD1
TLE3 TLN1 TLN2 TMCC3 TMEM132C TMEM164 TMEM179B TMEM181 TMEM187 TMEM232 TMEM245 TMEM258 TMEM39B TMEM42 TMEM94 TMF1 TNFAIP6 TNFRSF1B TNIK TNK2 TNKS TNPO1 TNS1 TNS2 TOM1
TOMM40L TONSL TP63 TPCN1 TPCN2 TPRA1 TPST2 TRAF2 TRAPPC14 TRAPPC4 TRIB2 TRIM11 TRIM25 TRIM28 TRIP6 TRMT2A TRPC6 TRPM1 TRPM3 TRRAP TTC21A TTC27 TTF2 TUFM TUFT1
UBA7 UBAC2 UBTF UCK2 UCKL1 UGCG UGT8 UHRF1 ULK3 UMPS UNC119B USP15 USP20 VAV3 VGLL1 VMA12 VMP1 VPS39 VTI1A VWA5B2 VWA8 WDR1 WDR26 WDR44 WDR46
WDR82 WDR91 WLS WNT9A WWP2 XKR6 XXYLT1 YPEL2 ZBTB20 ZC3H12A ZCRB1 ZDHHC14 ZFPM1 ZFR ZNF107 ZNF141 ZNF207 ZNF385B ZNF653 ZNF710 ZNF766 ZNRF2 ZRANB2 ZSCAN22 ZYX

Gene group: MicroRNA protein coding host genes
These protein coding genes host microRNA genes in their introns, exons or UTRs. References: PMID:28811264.
Identifier: HGNC group 1691
Parent terms: subgroup of MicroRNA host genes
